# Adapt Imm Response Based on Som Recomb of Imm Recs Built Fm Immunoglobulin Superf Dom (GO:0002460)

Organism: Homo sapiens
Source: Enrichr library GO Biological Process 2026
Set type: genes annotated to a Gene Ontology biological process
Resource: http://www.geneontology.org/

Genes (35):
BACH2, BTN3A2, BTN3A3, C4BPA, CD27, CD46, CD70, CD8A, CR1, CR1L, CR2, EBI3, GNL1, HLA-DRB1, IL12B, IL17A, IL17B, IL17C, IL17F, IL17RA, IL17RB, IL17RC, IL17RE, IL18, IL18BP,
IL25, JAG1, MSH2, MYO1G, PHB1, SCART1, SLA2, STAT3, TLR4, TRAF3IP2
